Organism: Sus scrofa
Source: Gene Ontology annotations
Aspect: biological process
Evidence codes: IBA biological aspect of ancestor; IEA electronic annotation; ISS sequence or structural similarity

Genes annotated directly (9):
- FIGNL1 (fidgetin like 1): involved in, IBA
- LZTS2 (leucine zipper tumor suppressor 2): involved in, IEA
- SPAST (spastin): involved in, IBA; IEA; ISS
- KATNAL2 (katanin catalytic subunit A1 like 2): involved in, IBA; IEA
- KATNAL1 (katanin catalytic subunit A1 like 1): involved in, IEA; IBA
- FIGN: involved in, IBA
- KATNA1 (katanin catalytic subunit A1): involved in, IEA; IBA
- FIGNL2: involved in, IBA; IEA
- KATNB1 (katanin regulatory subunit B1): involved in, IEA

GO term: microtubule severing
The process in which a microtubule is broken down into smaller segments. Severing enzymes remove dimers from the middle of the filament to create new ends, unlike depolymerizing kinesins that use ATP to uncap microtubules at their ends.
Identifier: GO:0051013
Parent terms: is a microtubule cytoskeleton organization
